# MP_IMPAIRED_MYELOPOIESIS

Organism: Mus musculus
Source: MSigDB 2026.2.Mm, Mammalian Phenotype Ontology

atypical process of bone marrow cell formation and/or the formation of bone marrow-derived blood cells with the result of fewer of these cells being formed

Members (12):
Sod2 Btk Mmp9 Nlk Csf3 Cxcr4 Runx1 Flt3l Spi1 Cxcl12 Il13ra1 Cebpe

Exact source: MP:0001602
